Structure: larval H-cell sib
Species: Drosophila melanogaster
Database: Alliance of Genome Resources curated wild-type expression
Description: Glutamatergic midline interneuron of the ventral nerve cord whose cell body is dorsal to the VUM and MNB cells. It develops from the MP3 precursor.
Identifier: FBbt:00110180
Synonyms: glutamatergic H-cell sib interneuron; H cell sib
Parent terms: is a larval MP3 neuron; is a larval glutamatergic neuron

Genes expressed here (15):
- 5-HT1A (5-hydroxytryptamine (serotonin) receptor 1A): (embryonic stage 17, RNA in situ) PMID:16631157; (embryonic stage 14, RNA in situ) PMID:21558367
- Dh31-R (Diuretic hormone 31 Receptor): (embryonic stage 17, RNA in situ) PMID:23010511; (embryonic stage 16, RNA in situ) PMID:23010511
- Dh44-R1 (Diuretic hormone 44 receptor 1): (embryonic stage 17, RNA in situ) PMID:23010511; (embryonic stage 16, RNA in situ) PMID:23010511
- elav (embryonic lethal abnormal vision): (embryonic stage 17, immunohistochemistry) PMID:16631157; (embryonic stage 13, immunohistochemistry) PMID:16631157
- fkh (fork head): (embryonic stage 17, RNA in situ) PMID:16631157; (embryonic stage 13, RNA in situ) PMID:16631157
- GluRIA (Glutamate receptor IA): (embryonic stage 17, RNA in situ) PMID:16631157
- HLH3B (Helix loop helix protein 3B): (embryonic stage 17, RNA in situ) PMID:23010511; (embryonic stage 16, RNA in situ) PMID:23010511
- l(1)sc (lethal of scute): (embryonic stage 11, immunohistochemistry) PMID:21558367
- nub (nubbin): (embryonic stage 13, RNA in situ) PMID:16631157
- pdm2 (POU domain protein 2): (embryonic stage 13, RNA in situ) PMID:16631157
- per (period): (embryonic stage 17, in situ reporter) PMID:16631157
- sim (single-minded): (embryonic stage 17, immunohistochemistry) PMID:16631157; (embryonic stage 13, immunohistochemistry) PMID:16631157
- SoxN (SoxNeuro): (embryonic stage 13, immunohistochemistry) PMID:21558367; (embryonic stage 11, immunohistochemistry) PMID:21558367; 1 more
- tup (tailup): (embryonic stage 11, immunohistochemistry) PMID:21558367
- VGlut (Vesicular glutamate transporter): (embryonic stage 17, RNA in situ) PMID:16631157
